Gene set: proteolysis (GO:0006508)
Species: Caenorhabditis elegans
Database: WormEnrichr library GO Biological Process AutoRIF
Set type: genes linked to the term through PubMed papers that mention both

Genes (41):
- aak-2 (5'-AMP-activated protein kinase catalytic subunit alpha-2)
- aat-1 (Large neutral amino acids transporter small subunit 1)
- alfa-1 (ALS/FTD Associated gene homolog)
- blmp-1 (B lymphocyte-induced maturation protein 1 homolog)
- ced-1 (Cell death abnormality protein 1)
- ced-3 (Cell death protein 3 subunit p17)
- ceh-34 (Homeobox protein ceh-34)
- cpl-1 (Cathepsin L-like)
- daf-2 (Insulin-like receptor subunit beta;Protein kinase domain-containing protein;receptor protein-tyrosine kinase)
- dre-1 (F-box domain-containing protein;F-box protein dre-1)
- dys-1 (Dystrophin;Dystrophin-1)
- egl-21 (Carboxypeptidase E)
- egl-3 (Neuroendocrine convertase 2)
- epg-2 (Ectopic P granules protein 2)
- epg-7 (Autophagy-related protein 11 C-terminal domain-containing protein)
- eya-1 (Protein phosphatase eya-1)
- flp-18 (SVPGVLRF-amide 3)
- flp-21 (GLGPRPLRF-amide)
- gld-1 (Female germline-specific tumor suppressor gld-1)
- glr-1 (Glutamate receptor 1)
- gsnl-1 (Gelsolin-like protein 1)
- gsp-3 (Serine/threonine-protein phosphatase PP1-gamma)
- hgrs-1 (Hepatocyte growth factor-regulated tyrosine kinase substrate)
- lig-4 (DNA ligase IV)
- mel-26 (Protein maternal effect lethal 26;Protein roadkill)
- nlp-8 (SFDRMGGTEFGLM)
- nmr-2 (Ionotropic glutamate receptor C-terminal domain-containing protein;PBPe domain-containing protein)
- npr-1 (Neuropeptide receptor npr-1)
- pgl-1 (Guanyl-specific ribonuclease pgl-1)
- pgl-3 (Guanyl-specific ribonuclease pgl-3)
- rme-8 (J domain-containing protein)
- rsa-2 (Regulator of spindle assembly protein 2)
- sepa-1 (Protein sepa-1)
- sir-2.1 (NAD-dependent protein deacetylase sir-2.1)
- skn-1 (BZIP domain-containing protein;Protein skinhead-1)
- snx-1 (PX domain-containing protein)
- snx-3 (Sorting nexin-3)
- sqst-1 (ZZ-type domain-containing protein)
- swip-10 (Metallo-beta-lactamase domain-containing protein 1)
- vglu-3 (putative vesicular glutamate transporter vglu-3)
- vps-35 (Vacuolar protein sorting-associated protein 35)
